# ZNF530 (zinc finger protein 530)

Organism: Homo sapiens
Source: ChEA3 tissue library, breast
Content: genes co-expressed with the factor in samples of this tissue

Co-expressed genes (300):
RP11-696N14.3, ASB4, RP1-303A1.1, SMIM35, HSP90AB3P, DNAJC28, HSFY2, RPL3L, ZGRF1, HSPD1P8, ZNF684, SUCLG2P4, TRUB2, RP11-624J6.2, RPL23P10, PDILT, ZNF200, GLB1L3, SPATA6L, GPR150, PTGR2, CCDC141, KCNB1, LRRC43, VWA5B1,
SCHIP1, PRR19, ZNF8, TXK, NME6, GOLGA5P1, ZNF224, MDS2, CEP76, ZNF90P3, RP11-321E2.8, RP11-232L2.1, RP11-9J18.1, MKRN9P, IGHVII-44-3, FBXO24, AC027612.3, FAM197Y2, TMCO2, GUSBP2, ZNF431, NLRP8, FAM197Y6, RBBP5, PCDHB11,
RPSAP39, ZSCAN4, RP11-428G5.7, TCERG1L, RP11-81M19.1, P2RX7, HNRNPA1P3, GPR155, NPM1P33, SERPINB10, GRM7, RP11-157K17.5, HLA-L, INPP5B, IRF4, NPM1P18, RP3-347M6.2, RBPJL, NIFKP6, OR10V3P, TRPM1, COX18, OR5D2P, ZNF736P1Y, RPS12P28,
RP11-484D4.3, RBM28, AC002543.2, B3GAT1, HSPA13, DET1, AC020550.7, TAS2R40, NDUFA5P7, PRR34, IGLVV-58, LYPLA1P3, ZNF208, MTCO1P30, BIRC8, VPS54, CEP57L1P1, OR10Z1, LINS1, XXBAC-BPG181M17.5, AC002486.2, RPL21P123, PRDX2P4, RP11-325E14.2, SEPTIN12,
NRIP2, MYO18A, SEMG2, SDHAF4, AC000077.2, RP11-405A12.1, CACNG8, RPS15AP18, MTCO1P1, RP11-326C3.4, PRAMEF33, TBC1D28, ENTPD1, RASA4CP, RPL23AP15, RP11-259F16.3, RP11-804M7.1, AC141586.5, ZNF619, CLNK, TCEANC, VN1R33P, ZNF568, HYCC2, ERICH6B,
VWCE, FAM180B, C2orf92, RPL5P22, LCK, DNAH10OS, OR3A5P, RSPH10B2, NPM1P34, CAPN7, TERF2, OR11H12, FCRL6, RP11-341D18.6, MTCO3P1, RP11-106D4.3, CLN8, LL22NC03-30E12.11, RPS16P8, RPL7P41, PIGUP1, IGHVIII-5-2, WI2-89927D4.1, CREG2, WDR31,
UGT1A7, SERF1A, COMMD4, RP11-44D5.1, IQCB2P, RP11-333E13.4, AKAP4, IGLV3-4, AC068522.4, NPM1P45, TRAV36DV7, RP3-405J10.5, XXBAC-BCX105G6.11, CNTNAP5, NLGN3, PLA2G4E, APOBEC3F, SPATA31D5P, GS1-115M3.4, XKR9, RRM2P4, UBA52P6, CEACAM18, RP11-432M24.4, SNRPGP20,
PCDH15, CXCL1P1, TAPBPL, DRAXINP1, NUP58P1, OR5BN2P, RP11-310K10.1, ZNF726, LL22NC03-30E12.10, AC073387.2, RP1-199J3.5, ING5, CTSLP2, CTB-60E11.11, SEPTIN14, NPM1P48, SIRT2, ANKRD16, SLC28A2, RP3-495O10.1, CYCSP12, ROBO2P1, NMNAT1, RPS26P13, RP11-267C16.2,
RP11-451F20.1, VN2R9P, SS18L2P2, WT1, ZNF583, RP11-483G21.3, RP11-863N1.4, GRXCR2, UMODL1, MYT1, EYS, CTSL3P, RSPH6A, RP11-313I2.7, GRIK5, EIF4EBP2P2, RBISP1, RETNLB, NUDT9, OLA1P3, RP11-475I24.7, FAM106A, PIGCP2, NPM1P46, CTB-23I7.1,
ABRAXAS1, RPL23AP2, KB-1410C5.1, UBTFL10, ARSF, PANK2, PPATP2, RP11-69I13.1, IL36RN, AC007115.3, RP1-276J11.2, RP11-398A8.1, ACTG1P17, RP11-15D14.1, OR5AQ1P, LLNLF-18A12.1, SLC22A6, RP11-63K6.5, NPM1P31, MDGA2, RP11-166J5.1, SOHLH1, TMA16P2, RP11-49P4.7, OPN5,
GU182353.1, DNM1P38, RBBP4P3, RP1-95L4.2, RP11-135M8__A.1, RP11-323C15.1, AP000859.4, SLC6A6P1, SUMO2P4, EIF4EBP2P1, OR3A4P, RP11-485C11.1, RPL23AP61, RP4-738P15.4, AC004840.8, RP11-62L10.1, RP11-371E8.2, AC006427.2, CTB-134H23.3, MMD2, ZNF646P1, RP4-735N21.1, PHB2P1, RPL35AP22, RP11-448G4.2,
KRT18P12, RP11-1365D11.1, RP11-529A4.9, CBLL2, LAG3, MTCO2P25, ATP5MFP3, RP11-358N4.6, ZNF850, RPL23AP44, STXBP2, OR7E43P, OR13C1P, SLC35F1, ST18, RP11-529P9.1, RPL17P49, OR5BR1P, RP11-759A9.2, KBTBD13, RP11-454K7.2, ZNF859P, HSD3BP3, AC006994.3, RP11-397J20.1
